Organism: Canis lupus familiaris
Source: Gene Ontology annotations
Aspect: biological process
Evidence codes: IEA electronic annotation

Genes annotated directly (3):
- PELI1 (pellino E3 ubiquitin protein ligase 1): involved in, IEA
- PELI2 (pellino E3 ubiquitin protein ligase family member 2): involved in, IEA
- PELI3 (pellino E3 ubiquitin protein ligase family member 3): involved in, IEA

Further genes annotated to more specific terms (1):
- NLRP12 (NLR family pyrin domain containing 12)

GO term: regulation of Toll signaling pathway
Any process that modulates the frequency, rate or extent of the Tl signaling pathway.
Identifier: GO:0008592
Synonyms: regulation of Tl signaling pathway; regulation of Tl signalling pathway; regulation of Toll signalling pathway
Parent terms: is a regulation of signal transduction
Regulates: regulates Toll signaling pathway
Child terms with annotated genes: negative regulation of Toll signaling pathway (1)
